pancreatic neoplasm; pancreatic neoplasms
Homo sapiens, Harmonizome dataset GAD Gene-Disease Associations

disease cluster belonging to disease group cancer (Genetic Association Database)

Set type: disease
Association: gene-disease associations curated from genetic association studies
Measurement: genetic association by data aggregation from genome-wide association and other genetic association studies

Genes (20):
TNF, BRCA1, GSTT1, BRCA2, TGFB1, BIRC5, GSTP1, GSTM1, CDKN2A, TP53, CDH1, BICD1, CASP9, IL1B, KRAS, CHEK2, GGT1, EGFR, EGF, DPP6
